Organism: Homo sapiens
Source: miEAA, NPInter mature

microRNAs (54):
- hsa-miR-101-3p
- hsa-miR-1244
- hsa-miR-128-3p
- hsa-miR-1283
- hsa-miR-1298-5p
- hsa-miR-139-3p
- hsa-miR-144-3p
- hsa-miR-15a-3p
- hsa-miR-15b-3p
- hsa-miR-16-1-3p
- hsa-miR-193b-3p
- hsa-miR-195-3p
- hsa-miR-205-3p
- hsa-miR-20b-3p
- hsa-miR-216a-3p
- hsa-miR-216b-5p
- hsa-miR-2909
- hsa-miR-296-3p
- hsa-miR-297
- hsa-miR-30a-3p
- hsa-miR-30b-3p
- hsa-miR-30c-1-3p
- hsa-miR-30d-3p
- hsa-miR-30e-3p
- hsa-miR-3116
- hsa-miR-3120-3p
- hsa-miR-3126-3p
- hsa-miR-3129-5p
- hsa-miR-3170
- hsa-miR-3171
- hsa-miR-331-3p
- hsa-miR-3681-3p
- hsa-miR-377-3p
- hsa-miR-424-3p
- hsa-miR-4261
- hsa-miR-4277
- hsa-miR-4328
- hsa-miR-493-3p
- hsa-miR-497-3p
- hsa-miR-520d-3p
- hsa-miR-524-3p
- hsa-miR-548c-3p
- hsa-miR-548v
- hsa-miR-567
- hsa-miR-582-3p
- hsa-miR-589-3p
- hsa-miR-593-3p
- hsa-miR-622
- hsa-miR-629-3p
- hsa-miR-633
- hsa-miR-637
- hsa-miR-661
- hsa-miR-6838-5p
- hsa-miR-922

microRNA set: MNT
